Organism: Homo sapiens
Source: Harmonizome dataset DisGeNET Gene-Phenotype Associations
Set type: phenotype
Association: gene-phenotype associations curated from genetic association studies
Measurement: genetic association by data aggregation from genome-wide association and other genetic association studies

Genes (79):
- SLC22A1 (solute carrier family 22 member 1)
- TRIM4 (tripartite motif containing 4)
- MAML3 (mastermind like transcriptional coactivator 3)
- CYP4A11 (cytochrome P450 family 4 subfamily A member 11)
- GLIS3 (GLIS family zinc finger 3)
- PDXDC1 (pyridoxal dependent decarboxylase domain containing 1)
- UNC119B (unc-119 lipid binding chaperone B)
- FADS1 (fatty acid desaturase 1)
- UGT1A6 (UDP glucuronosyltransferase family 1 member A6)
- GPAA1 (glycosylphosphatidylinositol anchor attachment 1)
- AKR1C3 (aldo-keto reductase family 1 member C3)
- GCKR (glucokinase regulator)
- TCF7L2 (transcription factor 7 like 2)
- AHR (aryl hydrocarbon receptor)
- PANK1 (pantothenate kinase 1)
- SLC2A2 (solute carrier family 2 member 2)
- PSD3 (pleckstrin and Sec7 domain containing 3)
- SIK3 (SIK family kinase 3)
- HPS5 (HPS5 biogenesis of lysosomal organelles complex 2 subunit 2)
- SLC7A6OS (solute carrier family 7 member 6 opposite strand)
- UGT1A5 (UDP glucuronosyltransferase family 1 member A5)
- ALMS1 (ALMS1 centrosome and basal body associated protein)
- HMGCS2 (3-hydroxy-3-methylglutaryl-CoA synthase 2)
- FUT2 (fucosyltransferase 2 (H blood group))
- KCNQ1 (potassium voltage-gated channel subfamily Q member 1)
- CELSR2 (cadherin EGF LAG seven-pass G-type receptor 2)
- ABO (ABO, alpha 1-3-N-acetylgalactosaminyltransferase and alpha 1-3-galactosyltransferase)
- SLC39A8 (solute carrier family 39 member 8)
- ATP2B1 (ATPase plasma membrane Ca2+ transporting 1)
- REV3L (REV3 like, DNA directed polymerase zeta catalytic subunit)
- G6PC2 (glucose-6-phosphatase catalytic subunit 2)
- IVD (isovaleryl-CoA dehydrogenase)
- ALDH1A2 (aldehyde dehydrogenase 1 family member A2)
- SPRYD4 (SPRY domain containing 4)
- UGT1A9 (UDP glucuronosyltransferase family 1 member A9)
- UGT1A7 (UDP glucuronosyltransferase family 1 member A7)
- SLC60A2 (solute carrier family 60 member 2)
- LACTB (lactamase beta)
- ZPR1 (ZPR1 zinc finger)
- SLC30A8 (solute carrier family 30 member 8)
- UGT1A8 (UDP glucuronosyltransferase family 1 member A8)
- CDKAL1 (CDKAL1 threonylcarbamoyladenosine tRNA methylthiotransferase)
- UGT1A4 (UDP glucuronosyltransferase family 1 member A4)
- ENPEP (glutamyl aminopeptidase)
- GLS2 (glutaminase 2)
- RPS27L (ribosomal protein S27 like)
- GCK (glucokinase)
- DGKB (diacylglycerol kinase beta)
- SLC30A3 (solute carrier family 30 member 3)
- ZFHX3 (zinc finger homeobox 3)
- SLC16A9 (solute carrier family 16 member 9)
- UGT1A10 (UDP glucuronosyltransferase family 1 member A10)
- IGF2BP2 (insulin like growth factor 2 mRNA binding protein 2)
- FADS2 (fatty acid desaturase 2)
- CERT1 (ceramide transporter 1)
- SUGP1 (SURP and G-patch domain containing 1)
- SLC7A6 (solute carrier family 7 member 6)
- POLK (DNA polymerase kappa)
- LIPC (lipase C, hepatic type)
- GLP1R (glucagon like peptide 1 receptor)
- FTO (FTO alpha-ketoglutarate dependent dioxygenase)
- SEMA5B (semaphorin 5B)
- SLCO1B1 (solute carrier organic anion transporter family member 1B1)
- KLKB1 (kallikrein B1)
- PKD2L1 (polycystin 2 like 1, transient receptor potential cation channel)
- PPID (peptidylprolyl isomerase D)
- ITPK1 (inositol-tetrakisphosphate 1-kinase)
- ELOVL2 (ELOVL fatty acid elongase 2)
- PHGDH (phosphoglycerate dehydrogenase)
- UGT1A3 (UDP glucuronosyltransferase family 1 member A3)
- SPC25 (SPC25 component of NDC80 kinetochore complex)
- ACE (angiotensin I converting enzyme)
- ZCCHC8 (zinc finger CCHC-type containing 8)
- CUX2 (cut like homeobox 2)
- SLC2A9 (solute carrier family 2 member 9)
- PLCG1 (phospholipase C gamma 1)
- BAZ1B (bromodomain adjacent to zinc finger domain 1B)
- SLC22A4 (solute carrier family 22 member 4)
- APOB (apolipoprotein B)

Set: Glucose Measurement
Link: https://www.disgenet.org/browser/0/1/0/C0337438
